# MBD3

Organism: Homo sapiens
Source: miEAA, NPInter mature

microRNAs (26):
- hsa-miR-1249-3p
- hsa-miR-194-3p
- hsa-miR-665
- hsa-miR-1247-5p
- hsa-miR-1207-3p
- hsa-miR-218-1-3p
- hsa-miR-1323
- hsa-miR-100-5p
- hsa-miR-6884-5p
- hsa-miR-331-3p
- hsa-miR-4735-5p
- hsa-miR-18b-5p
- hsa-miR-4458
- hsa-miR-216a-3p
- hsa-miR-506-3p
- hsa-miR-18a-3p
- hsa-miR-485-3p
- hsa-miR-1262
- hsa-miR-196b-3p
- hsa-miR-877-3p
- hsa-miR-758-3p
- hsa-miR-548o-3p
- hsa-miR-1281
- hsa-miR-2113
- hsa-miR-544b
- hsa-miR-511-5p
